Relations of Homo sapiens COL6A1 in curated interaction databases, through Pathway Commons

COL6A1 interacts with AGRN (BioGRID) [PMID 29872149]; BGN (BioGRID) [PMID 19542224]; C1QC (BioGRID) [PMID 33961781]; C1QTNF1 (BioGRID) [PMID 33961781]; C1QTNF2 (BioGRID) [PMID 33961781]; C1QTNF9 (IntAct/BioGRID) [PMID 26186194, 28514442, 33961781]; C1QTNF9B (BioGRID) [PMID 33961781]; CARTPT (BioGRID) [PMID 33961781]; CCL15 (BioGRID) [PMID 33961781]; CD36 (HPRD) [PMID 9334230]; CFC1 (BioGRID) [PMID 33961781]; CLPP (BioGRID) [PMID 31536960]; CNPY3 (BioGRID) [PMID 33961781]; COL18A1 (BioGRID) [PMID 19542224]; COL2A1 (HPRD) [PMID 1544908, 9334230]; COL4A1 (HPRD) [PMID 9334230]; COL4A2 (HPRD) [PMID 9334230]; COL8A2 (BioGRID) [PMID 33961781]; COL9A1 (IntAct/BioGRID) [PMID 26186194, 28514442, 33961781]; COLEC11 (IntAct/BioGRID) [PMID 26186194, 28514442, 33961781]; COLGALT2 (BioGRID) [PMID 33961781]; COLQ (BioGRID) [PMID 33961781]; CST7 (BioGRID) [PMID 33961781]; CUL3 (BioGRID) [PMID 35563538]; DCN (BioGRID) [PMID 1544908].
COL6A1 interacts with DEFA1 (IntAct/BioGRID) [PMID 28514442, 33961781]; DEFA1B (IntAct/BioGRID) [PMID 28514442, 33961781]; DEFB125 (BioGRID) [PMID 33961781]; DEFB135 (BioGRID) [PMID 33961781]; DEFB136 (BioGRID) [PMID 33961781]; DISC1 (IntAct) [PMID 31413325]; DNAJB11 (IntAct/BioGRID) [PMID 21900206]; ECM1 (BioGRID) [PMID 33961781]; EDN3 (BioGRID) [PMID 33961781]; EPHA7 (BioGRID) [PMID 33961781]; FBXO2 (BioGRID) [PMID 33961781]; FBXO6 (BioGRID) [PMID 22268729, 32409323]; FGF7 (HPRD) [PMID 11973338]; FN1 (HPRD) [PMID 9334230]; GIP (BioGRID) [PMID 33961781]; GIPC2 (BioGRID) [PMID 35831314]; GML (BioGRID) [PMID 33961781]; HADHA (BioGRID) [PMID 31536960]; HMGCLL1 (BioGRID) [PMID 31536960]; HSD17B4 (IntAct/BioGRID) [PMID 30021884]; HSPA4 (BioGRID) [PMID 31536960]; IGFL1 (BioGRID) [PMID 33961781]; IGFL3 (BioGRID) [PMID 33961781]; IL25 (BioGRID) [PMID 33961781]; INS (BioGRID) [PMID 33961781].
COL6A1 interacts with INSL5 (IntAct/BioGRID) [PMID 28514442, 33961781]; ITGAV (BioGRID) [PMID 19542224]; KLF15 (IntAct) [PMID 35016035]; KLF17 (IntAct/BioGRID) [PMID 30021884]; LAIR2 (BioGRID) [PMID 33961781]; LAMB1 (HPRD) [PMID 10407855]; LEP (BioGRID) [PMID 33961781]; LGALS3BP (HPRD) [PMID 9501082]; LY86 (BioGRID) [PMID 33961781]; LYPD1 (IntAct/BioGRID) [PMID 28514442, 33961781]; LYPD6B (BioGRID) [PMID 33961781]; LYZL1 (IntAct/BioGRID) [PMID 28514442, 33961781]; LYZL2 (BioGRID) [PMID 33961781]; LYZL6 (BioGRID) [PMID 33961781]; MAG (BioGRID) [PMID 2446864]; MMP2 (IntAct/BioGRID) [PMID 28514442, 33961781]; MMP9 (IntAct/BioGRID) [PMID 28514442, 33961781]; MTDH (BioGRID) [PMID 22199357]; NARS2 (BioGRID) [PMID 35831314]; NCR3 (BioGRID) [PMID 33961781]; NTF3 (BioGRID) [PMID 33961781]; OIT3 (BioGRID) [PMID 33961781]; OS9 (IntAct/BioGRID) [PMID 28514442]; PAICS (BioGRID) [PMID 31536960]; PCCA (BioGRID) [PMID 35831314].
COL6A1 interacts with PDGFA (BioGRID) [PMID 8900172]; PDGFB (BioGRID) [PMID 8900172]; PDIA3 (BioGRID) [PMID 17170699]; PDIA4 (BioGRID) [PMID 34079125]; PLA2G10 (IntAct/BioGRID) [PMID 28514442, 33961781]; PLA2G2D (BioGRID) [PMID 33961781]; PLOD1 (IntAct/BioGRID) [PMID 28514442, 33961781]; PLOD3 (BioGRID) [PMID 33961781]; PRDX3 (BioGRID) [PMID 31536960]; PRDX4 (BioGRID) [PMID 31536960]; PRG2 (BioGRID) [PMID 33961781]; PRG3 (BioGRID) [PMID 33961781]; PTPRK (IntAct/BioGRID) [PMID 26186194, 28514442, 33961781]; PXN (BIND) [PMID 15163412]; RCN2 (BioGRID) [PMID 31536960]; RLN1 (BioGRID) [PMID 33961781]; RTBDN (IntAct/BioGRID) [PMID 26186194, 28514442, 33961781]; SCGB2A1 (BioGRID) [PMID 33961781]; SLURP1 (BioGRID) [PMID 33961781]; SMCHD1 (BioGRID) [PMID 35831314]; SOCS5 (BioGRID) [PMID 33391546]; SOX2 (BioGRID) [PMID 21280222]; STAT1 (BioGRID) [PMID 33391546]; TAFAZZIN (BioGRID) [PMID 33961781]; TGM2 (BioGRID) [PMID 19542224].
COL6A1 interacts with TGOLN2 (BioGRID) [PMID 35696571]; THBS1 (BioGRID) [PMID 19542224]; TIMP3 (BioGRID) [PMID 33961781]; TRIM25 (BioGRID) [PMID 29117863]; TRIM67 (BioGRID) [PMID 36215168]; TWSG1 (BioGRID) [PMID 33961781]; VEGFB (BioGRID) [PMID 33961781]; VHL (BioGRID) [PMID 21942715]; WNT10A (BioGRID) [PMID 33961781]; WNT4 (IntAct/BioGRID) [PMID 28514442]; WNT5A (BioGRID) [PMID 33961781]; WNT7A (IntAct/BioGRID) [PMID 28514442, 33961781].
COL6A1 is in a complex with COL6A2 (IntAct) [PMID 1916105, 14681455, 17876790]; COL6A3 (IntAct) [PMID 1916105, 14681455, 17876790].